# hsa-miR-920

Organism: Homo sapiens
Source: Harmonizome dataset TargetScan Predicted Nonconserved microRNA Targets
Set type: microRNA
Association: target gene-microRNA associations predicted using nonconserved miRNA seed sequences
Measurement: association by computational motif search

microRNA 920. microRNAs (miRNAs) are short (20-24 nt) non-coding RNAs that are involved in post-transcriptional regulation of gene expression in multicellular organisms by affecting both the stability and translation of mRNAs. miRNAs are transcribed by RNA polymerase II as part of capped and polyadenylated primary transcripts (pri-miRNAs) that can be either protein-coding or non-coding. The primary transcript is cleaved by the Drosha ribonuclease III enzyme to produce an approximately 70-nt stem-loop precursor miRNA (pre-miRNA), which is further cleaved by the cytoplasmic Dicer ribonuclease to generate the mature miRNA and antisense miRNA star (miRNA*) products. The mature miRNA is incorporated into a RNA-induced silencing complex (RISC), which recognizes target mRNAs through imperfect base pairing with the miRNA and most commonly results in translational inhibition or destabilization of the target mRNA. The RefSeq represents the predicted microRNA stem-loop. [provided by RefSeq, Sep 2009] (NCBI Entrez Gene Database, 100126320)

Genes (451):
TRIT1, ZNF285, NOA1, MTRF1L, ZNF22-AS1, CD8B, TMEM135, TBC1D15, VPS36, DEFB123, TSPAN33, MAP3K2, NFYB, UBE2V1, METTL27, RHOBTB1, PSMF1, COL9A2, PEDS1-UBE2V1, CAPN13, CCDC144A, PDE3A, MYORG, RGR, SRRM1,
LY6G6C, AK9, TMOD1, MYCT1, BTN2A2, AVPR1B, CCDC91, PRLR, RHBG, NPAP1, OR11A1, ZNF780A, ONECUT2, CLEC4E, FOLR2, MTRFR, ATP8A1, NOX3, PIN4, ERMAP, IFT57, SLC12A6, NEK11, ARHGEF25, DMRTB1,
COPZ1, PLK3, MICAL3, APOM, SPRYD4, DUSP23, DENND2D, NISCH, TCOF1, ARRDC2, ALDOC, ITGA3, MRPL15, ZNF510, MINK1, IL16, OR7D2, GCK, MRC1, CREM, FBXL12, ZMYND15, SRD5A2, JPH2, IPO13,
IL3, UPK1B, NUCKS1, CCNG2, CABP1, EGR2, EIF2S1, SH2D2A, COQ10B, LRP11, DISC1, RILP, ITPKC, KIR3DL1, FPR1, POLR2J, LYRM2, UBE3B, DIPK2B, ACP2, SLC47A1, CAMK1G, SIRT2, YBEY, FAM241A,
CEACAM4, CNIH3, SWI5, IVD, ZNF418, ASPRV1, FOXL2NB, CX3CL1, USP39, PROK1, ST14, BMPR1B, ZC2HC1C, TMEM115, FOLR1, SACK1A, CKM, PCDHGB6, PCDHGB4, PCDHGB5, JDP2, MROH6, PLP1, HIRIP3, PCDHGB3,
TMEM198, PCDHGA11, PCDHGA12, TLDC2, MPP2, NALF2, PCDHGB7, PCDHGB1, RASGRP3, C11orf21, PCDHGC5, PCDHGA3, PCDHGC4, PCDHGC3, MAP3K13, RAPGEF2, PCDHGA5, PCDHGA4, PCDHGA7, PCDHGA6, PCDHGA1, PCDHGA2, PCDHGA8, ULK4, PTGDR2,
PCDHGB2, PCDHGA10, RAB4B, KIR2DL2, MGA, LRTM2, KIR2DL1, PCDHGA9, KLF14, TMEM132E, SORBS1, IL18BP, IL34, BMS1, PPP1R26, GINS4, UBTD2, KIFC2, NUCB2, ABHD10, MISO1, RSPO1, DBNL, SPR, KDM5C,
PLK2, SHPRH, SPRR2D, SPRR2F, CCDC86, POLD4, SMCO1, IL1RN, CD34, LONRF3, KIR3DL3, APOBEC4, BTN2A1, UBQLN4, SIPA1L3, ADIRF, JAG1, ADAT1, COQ7, TAPBP, SETBP1, SRPK3, CYREN, DNAJA3, KIR3DS1,
LHX9, KAT5, FAM222B, COL8A2, SLC17A7, ZBTB39, F7, PLEKHB2, MYOM3, KIR2DS2, ABHD14A, KIR2DS5, KAT8, DZANK1, UFD1, SPRR2A, ZNF517, DLX4, ACTN1, FOXL1, KIR2DS4, TFCP2L1, GSTM5, ATP9B, KLF1,
TTL, RP9, RAX, ACVR1B, P2RX1, NETO2, ITPK1, PML, TTC22, TTYH2, ZNF629, CCDC85A, IQCE, CAV2, LRP2BP, ASB6, ADGRG1, KCTD7, JRKL, SFTPB, NUP98, ARFIP2, FLRT1, CYP2B6, ARL3,
TPBGL, TMEM18, ATP6V0E2, MAPK12, TOP3A, EPHB1, RAB3IL1, FNDC10, ANKRD54, NDUFA10, SIRAL1, ORAI3, KCNJ5, MARVELD1, SLC35A4, MKNK2, NHLRC4, GPR88, DCBLD2, KREMEN1, TIMM22, TTC7A, SNX20, SOHLH1, BCL7B,
FLJ45513, HRH2, SAGE1, PDGFB, EVA1B, RHOT2, PTPN20, TBXA2R, KATNIP, NRL, NPHS2, PRR23A, RAPGEF1, LMAN1L, SORBS3, PPFIA4, NKAIN4, FBXO36, TTBK1, GRB10, SART1, SNAI1, PLEKHG4, SCRT1, TREM1,
RBSN, SNX15, ASTN1, POPDC3, GKAP1, STT3A, GRK6, IL22RA2, COL6A2, LSP1, ZBTB7A, VAMP1, SLA, TNFAIP2, FKBP6, MGLL, ATP2B4, FZR1, CSAD, PIK3IP1, CPLX2, EDA2R, CEP170B, PRLHR, ANKFY1,
SLF1, RABIF, GP5, C2orf68, CD320, FARP2, TEAD3, TBC1D13, FAM133B, TRIOBP, FAM228B, MTRNR2L7, TMPPE, UXS1, MMAB, LHFPL3, SERPINH1, RAB8A, SLCO2B1, CTDSP1, GUF1, CDR2, THEM6, MARVELD3, MAP3K3,
FRMD1, ARID5A, RASGRF1, PGAM1, TEKT4P2, VSIG10L, SPECC1L, SPRR1B, FUOM, RBPMS2, C1QTNF1, PODXL, MAP1LC3A, BHLHE40, NXN, NKAIN1, BTBD18, RBPMS, DAB2IP, CHST10, SLC44A5, HECTD3, SREBF2, SLC45A4, PLEKHA2,
GINS2, COPA, ZNF662, PGAM4, ZNF385C, BAG1, HAVCR2, B4GALT3, PLEKHO2, SPATS2L, EFHC1, POLDIP3, HNF4A, B3GALT5, ZNF518B, ARPC4-TTLL3, EIF4EBP1, CC2D2B, TRIM48, STMN2, LARP4, SPHKAP, DPP6, LDLRAD4, NDEL1,
HIPK1, FAM107A, NLRC3, C6orf132, FOXM1, MMP19, TRAF4, OPRK1, AQP6, SCML4, EXTL1, GPRC5A, ALDOB, GFPT1, ETHE1, EPB41, VSTM4, SUSD4, NDUFAF4, AP1B1, ZNF655, PHF19, ADGRF5, ARMCX3, SLITRK1,
EPB41L5, PCDH1, STPG4, PAXX, EXOC2, TMEM132E-DT, ZNF280A, DEGS1, EVI5L, CNOT1, KHNYN, PPP1R11, FHDC1, ZNF595, TMC8, GPATCH4, KCTD15, TFAP2B, RPL27A, FCHSD1, GPR65, DVL3, TPTE2, ARHGAP27, AGER,
ANKRD65

Link: http://www.targetscan.org/cgi-bin/targetscan/vert_70/targetscan.cgi?mirg=hsa-miR-920
